microRNA set: negative regulation of leukocyte activation (GO:0002695)
Species: Homo sapiens
Database: miEAA, GO Annotations indirect mature

microRNAs (31):
- hsa-miR-3679-3p
- hsa-miR-6875-3p
- hsa-miR-511-5p
- hsa-miR-130b-5p
- hsa-miR-6805-3p
- hsa-miR-6873-3p
- hsa-miR-4768-5p
- hsa-miR-4750-3p
- hsa-miR-4659b-3p
- hsa-miR-151b
- hsa-miR-4753-3p
- hsa-miR-4256
- hsa-miR-6833-3p
- hsa-miR-532-3p
- hsa-miR-1260b
- hsa-miR-4786-3p
- hsa-miR-7110-3p
- hsa-miR-335-5p
- hsa-miR-5691
- hsa-miR-1224-3p
- hsa-miR-505-5p
- hsa-miR-6817-3p
- hsa-miR-449b-3p
- hsa-miR-4659a-3p
- hsa-miR-630
- hsa-miR-3121-5p
- hsa-miR-6830-3p
- hsa-miR-151a-5p
- hsa-miR-942-5p
- hsa-miR-1260a
- hsa-miR-6885-3p
